Organism: Homo sapiens
Source: Harmonizome
curated annotations of genes with biological processes

mesenchymal stem cell proliferation: SIX2
  The multiplication or reproduction of mesenchymal stem cells, resulting in the expansion of a stem cell population. A mesenchymal stem cell, or MSC, is a cell that retains the ability to divide and proliferate throughout life to provide progenitor cells that can differentiate into specialized mesenchymal cells. (Gene Ontology, GO_0097168)
pronephric nephron tubule development: AHI1, HNF1B
  The process whose specific outcome is the progression of a pronephric nephron tubule over time, from its formation to the mature structure. The pronephric nephron tubule is an epithelial tube that is part of the pronephric nephron and connects the filtration unit (glomerulus or glomus) of the pronephros to the pronephric duct. (Gene Ontology, GO_0039020)
regulation of glycogen (starch) synthase activity: ADIPOQ, GSK3A, GSK3B, IGF2, INPP5K, PPP1R3F
  Any process that modulates the frequency, rate or extent of glycogen (starch) synthase activity. (Gene Ontology, GO_2000465)
positive regulation of sister chromatid cohesion: DDX11, FEN1, RAD21
  Any process that activates or increases the frequency, rate or extent of sister chromatid cohesion. (Gene Ontology, GO_0045876)
regulation of sodium-dependent phosphate transport: CEBPB, CRY2, SFRP4
  Any process that modulates the frequency, rate or extent of sodium-dependent phosphate transport. (Gene Ontology, GO_2000118)
regulation of cGMP-mediated signaling: PDE10A, PDE11A, PDE2A, NHERF4, RUNDC3A, THBS1
  Any process that modulates the rate, frequency or extent of cGMP-mediated signaling. cGMP-mediated signaling is a series of molecular signals in which a cell uses cyclic GMP to convert an extracellular signal into a response. (Gene Ontology, GO_0010752)
adenine biosynthetic process: APRT, GART
  The chemical reactions and pathways resulting in the formation of adenine, 6-aminopurine, one of the five main bases found in nucleic acids and a component of numerous important derivatives of its corresponding ribonucleoside, adenosine. (Gene Ontology, GO_0046084)
regulation of cytochrome-c oxidase activity: COA8, COX17, COXFA4, PHB2, SPHK2
protein urmylation: MOCS3, URM1
  Covalent attachment of the ubiquitin-like protein URM1 to another protein. (Gene Ontology, GO_0032447)
pyrimidine nucleoside transport: SLC28A1, SLC28A2, SLC28A3, SLC29A1, SLC29A2, SLC29A3
  The directed movement of a pyrimidine nucleoside, a pyrimidine base covalently bonded to a ribose or deoxyribose sugar, into, out of or within a cell, or between cells, by means of some agent such as a transporter or pore. (Gene Ontology, GO_0015864)
response to acetylcholine: ATP2B4, CHRNA3, CHRNA7, CHRNB2, ROCK2
leukotriene catabolic process: CYP4F12, CYP4F2, DPEP1, DPEP2
  The chemical reactions and pathways resulting in the breakdown of a leukotriene, a pharmacologically active substance derived from a polyunsaturated fatty acid, such as arachidonic acid. (Gene Ontology, GO_0036100)
ventricular zone neuroblast division: DCT, FGFR2
  The proliferation of neuroblasts in the ventricular zone of the cerebral cortex. The neuronal progenitors of these cells will migrate radially. (Gene Ontology, GO_0021847)
protein lipidation involved in autophagosome assembly: IRGM
fat pad development: DGAT2
  The progression of a fat pad from its initial formation to its mature structure. A fat pad is an accumulation of adipose tissue. (Gene Ontology, GO_0060613)
positive regulation of acrosomal vesicle exocytosis: SPAM1, ZP3
  Any process that activates or increases the frequency, rate or extent of acrosomal vesicle exocytosis. (Gene Ontology, GO_2000368)
negative regulation of autophagosome maturation: CLEC16A, PHF23, RUBCN, TMEM39A, UBQLN4
lipoxin metabolic process: ALOX5, PTGR1
  The chemical reactions and pathways involving a lipoxin. A lipoxin is a non-classic eicosanoid and signalling molecule that has four conjugated double bonds and is derived from arachidonic acid. (Gene Ontology, GO_2001300)
Golgi vesicle budding: GOLPH3, GOLPH3L, MYO18A
  The evagination of the Golgi membrane, resulting in formation of a vesicle. (Gene Ontology, GO_0048194)
purine ribonucleoside bisphosphate biosynthetic process: PAPSS1, PAPSS2
  The chemical reactions and pathways resulting in the formation of a purine ribonucleoside bisphosphate, a compound consisting of a purine base linked to a ribose sugar esterified with one phosphate group attached to each of two different hydroxyl groups on the sugar. (Gene Ontology, GO_0034036)
farnesol catabolic process: AKR1B10, AKR1C3
  The chemical reactions and pathways resulting in the breakdown of the sesquiterpenoid alcohol farnesol, 3,7,11-trimethyl-2,6,10,dodecatrien-1-ol. (Gene Ontology, GO_0016488)
extracellular exosome assembly: CD34
  The aggregation, arrangement and bonding together of a set of components to form an extracellular vesicular exosome, a membrane-bounded vesicle that is released into the extracellular region by fusion of the limiting endosomal membrane of a multivesicular body with the plasma membrane. (Gene Ontology, GO_0071971)
anterior mesonephric tubule development: OXSR1
pancreatic D cell differentiation: RFX6
  The process in which relatively unspecialized cells acquire specialized structural and functional features that characterize a pancreatic delta cell. A delta cell is a cell of the pancreas that produces somatostatin. (Gene Ontology, GO_0003311)
NK T cell proliferation: ELF4
  The expansion of a NK T cell population by cell division. (Gene Ontology, GO_0001866)
regulation of phospholipid catabolic process: APOC2, LDLR, SCARB1
  Any process that modulates the rate, frequency, or extent of phospholipid catabolism, the chemical reactions and pathways resulting in the breakdown of phospholipids, any lipid containing phosphoric acid as a mono- or diester. (Gene Ontology, GO_0060696)
negative regulation of receptor clustering: FZD9
cellular response to UV-C: ST20
  Any process that results in a change in state or activity of a cell (in terms of movement, secretion, enzyme production, gene expression, etc.) as a result of a UV-C radiation stimulus. UV-C radiation (UV-C light) spans the wavelengths 100 to 290 nm. (Gene Ontology, GO_0071494)
response to jasmonic acid: AKR1C1, AKR1C2, AKR1C3, AKR1C4
  Any process that results in a change in state or activity of a cell or an organism (in terms of movement, secretion, enzyme production, gene expression, etc.) as a result of a jasmonic acid stimulus. (Gene Ontology, GO_0009753)
regulation of eosinophil activation: CD300A
  Any process that modulates the frequency, rate or extent of eosinophil activation. (Gene Ontology, GO_1902566)

Collection: GO Biological Process Annotations 2023
